# L-2-hydroxyglutaric aciduria

Organism: Rattus norvegicus
Source: Rat Genome Database disease ontology annotations
Evidence codes: ISO sequence orthology; ISS sequence or structural similarity

An 2-hydroxyglutaric aciduria that involves damage to cerebellum affecting movement coordination resulting in problems with balance and muscle coordination (ataxia).

Genes annotated directly (1):
- L2hgdh (L-2-hydroxyglutarate dehydrogenase): ISO from OMIM; ISO from ClinVar PMID:15385440; ISO PMID:24573090; 2 more

Identifier: DOID:0050574
Synonyms: L2HGA; L2HGDH-RELATED CONDITION; L-2-hydroxyglutaric acidemia; L-2-hydroxyglutaricacidemia
Parent terms: is a 2-hydroxyglutaric aciduria; is a cerebellar disease
